Transcription factor: ZNF441 (zinc finger protein 441)
Species: Homo sapiens
Database: ChEA3 tissue library, adipose
Content: genes co-expressed with the factor in samples of this tissue

Co-expressed genes (300):
SENP6, ANGEL2, ZNF224, BNIP2, ALG10B, ZBTB44, PCMTD1, FHIP2A, ZNF736, CEP120, ZNF33A, DNAJB14, PIKFYVE, ZDHHC17, ZDHHC21, DPP8, MBTD1, ABCA5, ARHGAP29, PKN2, CEP162, CEP57, ZNF84, MAP3K2, ZNF354C,
MFSD8, AGTPBP1, MYSM1, ZNF680, PGGT1B, N4BP2L2, RNF180, PPM1A, CCDC39, THUMPD1, RELCH, TBL1XR1, CCNT2, ZMYM6, MKLN1, SCAF11, MON2, RBM26, TASOR, ZNF24, POLI, MIS18BP1, ATG14, METTL14, ZNF107,
FBXO3, FOXN2, ATF2, KRIT1, ZNF326, PEX1, KANSL1L, SEPSECS, ARPP19, KLHL24, ZC3H11A, NR2C1, G2E3, BTBD8, CASD1, OXR1, SESTD1, KATNBL1, YTHDC2, AGBL3, ZKSCAN8, TENT2, ZNF75D, ITGA1, CCDC50,
DCUN1D4, FPGT-TNNI3K, OGA, PDE6C, ZNF136, SMAD4, STX7, SENP7, RAB33B, ZNF25, SLC35A3, ATG2B, RCOR3, ARL5A, CCDC186, TMEM168, XRN1, RB1CC1, HCFC2, REV1, ABCA10, CREBRF, SGK3, CD2AP, AKAP11,
ZNF621, TENM1, CYP2R1, ZMAT1, PPP4R3B, TMEM106B, DENND11, FCHO2, FBXL3, CRBN, PJA2, UFL1, CD46, ZNF12, SETD7, EOGT, NR1D2, SLC25A36, ATE1, ITSN2, ATOSA, CEP44, ZNF350, CEP126, KRR1,
MAPK8, SERINC1, USPL1, CILK1, SMC5, PAXBP1, KTN1, PELI2, NSD3, TARBP1, CLASP2, ZNF292, GABPA, NR2C2, FOXJ3, COBLL1, WWP1, FRA10AC1, DGKE, ELK4, DMTF1, CCDC14, BTAF1, PTPN11, COL25A1,
MAP4K3, ZBTB1, DDR2, DNM3, RRN3P1, ZNF160, CNTNAP3B, UACA, AC013461.1, SF3B1, RNF19A, SLK, LRCH1, GHR, U2SURP, HBP1, BRWD1, DENND1B, TCF4, DLG1, TTC14, DDX17, PPP4R1L, TRMT13, PRP4K,
SNRNP48, RMND5A, RIMKLB, CTPS2, MYO6, CPSF6, AGO4, CARF, FAR1, CTD-2245F17.3, KDM7A, UBR3, APPL1, NR3C1, DYNC1LI2, ZNF280D, DOP1A, EPS15, SREK1IP1, RASA2, ZNF776, STRN, CBR4, BCLAF1, HECA,
RBMS3, ZNF615, NAA16, SKAP2, KLHDC1, ESYT2, PTGR3, PLEKHF2, ABCA11P, PRKAR1A, PTPN4, HYCC2, AHCTF1, TBC1D15, SAMD8, BLTP1, GPR155, POLK, CUL5, RGPD6, ALPK1, RBAK, RAB30, MARCHF6, LUC7L2,
ZNF700, KLF3, MBNL1, ZNF841, PIK3CB, NKTR, PREX2, PUS10, LPGAT1, ZNF655, TEAD1, PROX2, STAG1, ARB2A, ARID4A, RGS22, ZRANB2, RP11-632K20.7, NAB1, CPED1, STAM2, FBXW7, ZBTB33, RNPC3, TUBE1,
ERCC5, CERT1, FSD1L, DPY19L2P1, NHLRC3, ZNF181, GCFC2, DDHD2, TMEM161B, DICER1, SRSF11, ADAM22, THOC1, ATP6V1C1, ZNF780A, PCMTD2, ANAPC4, FBXO38, DSC2, GATAD1, SPAG9, ZNF148, PTBP2, CFAP44, ZBTB41,
ZNF507, PPWD1, YAP1, OGT, TRIM33, ODR4, MARCHF7, CSDE1, KMT5B, TBC1D12, ZNF704, RP11-454L9.2, NPHP3, ARHGAP12, CYBRD1, RIF1, ELF2, ZNF197, DDX59, DZIP3, MAN1A2, SMAD5, LVRN, ARHGAP19, RFX3
